Organism: Homo sapiens
Source: Harmonizome dataset DisGeNET Gene-Disease Associations
Set type: disease
Association: gene-disease associations curated from genetic association studies
Measurement: genetic association by data aggregation from genome-wide association and other genetic association studies

Genes (426):
NQO1, NCOA5, S100A8, ERCC4, PARP9, FUS, UGT1A6, NR1I3, EPO, FCGR2B, GINS1, CXCL2, DDX53, CYP3A5, UGT1A9, PTPRC, AK2, UGT1A3, PIK3CD, FANCC, PTK2, SLC29A1, NR1I2, SMN1, G6PC3,
CES1, AOC1, CXCL12, C3, TOP1, UBASH3A, ABCB1, AICDA, FANCM, TFF1, PRKAR1A, CYP3A4, RTEL1, THPO, MTX1, DPYD, XPC, BCHE, MMP9, ERCC6L2, GGTLC1, MET, NAAA, MMS19, CYP1A1,
PIK3CG, FANCI, WAS, TIMM50, MMUT, UGT1A8, UGGT1, PALB2, IL13, BRCA1, USB1, SELE, STAT3, RFWD3, SLX4, YME1L1, DNM2, SELP, UBE2T, ABCC1, UGT1A1, NOS2, DLL4, EGFR, FANCE,
CTLA4, PPP6R2, CDAN1, CXCL14, FANCB, IRF2BP2, CYP1B1, DIPK1A, DDIT3, TAFAZZIN, GSTP1, TREX1, CYP2D6, TMTC3, XRCC1, CSF2, FANCF, HMOX1, ERCC5, SLC17A5, HMGCL, HUWE1, ABO, NOS1, APEX1,
ENG, DAPK1, CYCS, ATF7IP, TG, FANCG, MPL, FOXC1, ADA2, DOCK6, FCGR3B, CRP, VPS13B, PXN, ELAVL1, SERPINB1, FLT3, MERTK, TP53, REV1, STAT5B, IL3, PIK3C2A, DHDDS, RRM1,
STAG2, CSF1, CYP2C19, UGT1A5, PIK3CB, ESR1, ABCC3, VEGFA, TRIM13, NOTCH2NLA, GRK3, ADAM17, IFNA1, BLOC1S6, STAT1, SLCO1B1, CD79B, CYP39A1, BCL2, MAD2L2, CAT, DKC1, ABCC8, FH, ATP6AP1,
IVD, ABCC10, UMPS, NT5C1A, FCGR3A, DCTD, SARS2, MDM2, TGFB1, N4BP2L2, ERCC3, GSTA1, ZBTB16, GADD45B, ARTN, GSTT1, GATA2, CD33, F2, LOC102724197, TNFRSF10C, ATP12A, CGA, MTR, MYH11,
ABCG2, CTNNB1, PAEP, LOC100996717, IL11, JAK2, NOTCH1, RNPC3, FIP1L1, RECQL, CD40LG, PDCD1, TLR4, RBPJ, PRDX2, GPT, SBDS, IFNG, FCGR2A, UTS2R, SOCS3, JPT1, EIF6, ALB, SHBG,
XRCC2, CD19, TGS1, BCOR, FTO, RPL35A, KRAS, OR2AG1, B3GAT1, IL6R, WLS, CREBZF, LEF1, AGRP, ERCC2, NOTCH2, PSMD3, TPMT, SLCO6A1, BTBD8, GGH, ALK, SUCLA2, SELL, ASXL1,
RPL5, PROC, IFNL3, PRF1, GSTK1, SPG7, GSTM1, CPB1, TNFSF10, TINF2, LYST, CDC42, ACTB, HMMR, RPS14, IL2, HPGDS, MBL2, GBA1, CSF3, IDUA, NUDT15, DIRAS1, BTK, HLA-DQB1,
UGT2B7, SSB, STING1, TNF, IL10, CSF3R, HAX1, ADH1B, JAGN1, ABCC5, ITPA, SRP54, HNF4A, ZIC3, CCL2, ASPG, CD177, NPM1, NOD2, FLT3LG, PAK3, SLC35A2, KAT6A, ACKR1, XDH,
CHD2, ELANE, UGT1A10, EOGT, GFI1, CASP8, MSC, FCGR1A, MSH6, MTHFR, ABCC4, ITGAM, HRAS, FANCA, BOC, HLA-B, DDX41, PKN1, NCAM1, IFNAR1, ARHGAP31, G6PC1, FANCD2, RPS15, KIT,
SH2D1A, RUNX1, ABCC6, PIK3CA, CD34, WDHD1, SLC37A4, ICAM1, TYMS, PSTPIP1, F3, IL6, RAD51C, SLCO1B3, MS4A1, CDK4, TRAF6, SLC28A3, CBFB, LILRA3, BRIP1, FMO3, ABCC2, CHPT1, CYP2C8,
PARP1, ARR3, CYP2C9, BRAF, SFTPD, ADM, DKK3, ATP4A, ADK, SLC45A2, CEBPA, IL5, SCARB2, MYSM1, STAT2, MCM2, ACAD8, CXADR, PTPN22, FHL3, CXCR4, SLC7A5, RAD51, NAT2, NUMA1,
IL15, TBC1D9, GEM, NRAS, TLR2, SLC7A7, VPS45, PML, RARA, TERT, TP63, FCRL3, IFNB1, TDP1, ERCC1, MTHFD1, SLC19A1, MARCKSL1, VIP, IFNA13, FANCL, CDA, KRT20, AP3B1, MPP3,
CXCL1, IFIT3, BRCA2, PTGS2, IKBKG, ERBB2, SMN2, HLA-DRB1, ABCG1, CASR, LOC100996763, ASF1A, MCPH1, GPSM3, SLC46A1, HPRT1, ALDH2, MMP2, CASP3, PLK1, JAK1, CEL, IMPDH1, CFI, CD6,
MCL1, SLC27A5, MT1E, GADD45A, DHFR, PDE4B, TBL1XR1, FASN, DNASE1, ITGAX, ZRSR2, SEPTIN3, LPIN2, IFNA2, CYP2B6, UGT1A4, CYP2A6, UGT1A7, FDXR, BTNL2, SLC28A1, NABP1, AKR1B1, SLC22A1, ABCC11,
IMPDH2

Gene set: Leukopenia
decrease in no. of leukocytes (Experimental Factor Ontology, EFO_0004233)
Link: https://www.disgenet.org/browser/0/1/0/C0023530
